# PMC7498599-41467 2020 18508 MOESM11 ESM.xlsx-Mor CTCF-Unnamed 1 CTCF

Organism: Homo sapiens
Source: Enrichr library Rummagene transcription factors
Set type: gene sets mined from supplementary tables of open-access papers
Resource: https://rummagene.com/

Genes (1349):
BCAS2, SIRT6, TSPAN1, SELENON, WFDC10A, RCAN1, RPL38, MB, RNF14, METTL25, NARS1, PLIN3, HSF1, EHD3, EID2, SRGAP1, WDFY2, UQCC3, METTL2A, CDC50B, LRIG2, SLC27A2, ARHGEF17, DDX49, LRTM1,
CDC14C, HOXA10, BASP1, LRRC41, VWA7, MAP2K1, TAP1, DPP6, PRKAB1, GSE1, NREP, TMEM250, ABCF3, SLC26A4, AP5B1, CAMK2N2, SNRPD2, CRK, SLC16A7, WFDC10B, RBM12, ATP5MG, PRSS33, ANKRD6, ATPAF1,
COL6A1, RTL9, MIF, SAP25, GIT1, PSMD1, IGSF21, PCBP4, WHAMM, SPIRE1, CCDC12, TAF1B, COX4I2, PCSK7, SRPRA, PSTPIP1, RDM1, TPM1, TARDBP, SSU72, TCF25, ISCU, EEPD1, GORASP1, PLA2G7,
CUTC, AIDA, VGLL3, FADS1, SEC23B, HCRTR1, SLC36A1, ODR4, NANOGP1, AKR1E2, PYGO1, PPM1N, RELL1, MPND, CDH6, PPP1R37, SDHD, HAGHL, SNX18, RBPJL, PPIP5K1, HYI, URGCP, DCAF15, RECK,
OR51B4, HARS1, LRRN2, STEAP1, MARCHF11, TAT, FOXD2, NUTM1, DHRS3, ESYT3, GLRX2, TMEM116, HARS2, FBN2, PAQR6, HOXD3, ARMCX3, COL7A1, IGSF9, PPP2R2B, SLC4A4, ARPC3, ASB16, ROPN1, PAGR1,
SYNGR2, RABGGTA, TTI2, ABLIM3, FKRP, NEIL3, METTL2B, TNPO1, RNF141, ZC3H15, GPR149, CNPY1, APBB2, IFNGR1, GM2A, LIMS2, SBF2, MED20, R3HCC1, ARHGEF16, SUSD5, RGMA, AJUBA, PPFIA3, TMEM102,
CETN2, CHODL, VPS37D, SOX6, PRPF40B, RPLP0, CELSR3, SH3RF2, NES, GRK4, PIGB, MYO7A, MICU3, KCNS2, LRRN3, PAQR4, NRN1L, LATS1, TSHR, ARHGAP22, SHC3, QPCTL, PAQR9, MUC1, FAM131B,
REX1BD, FOXRED1, UQCRHL, ETV3L, IL10, NMNAT1, SAP30, MRPL53, CCIN, MFRP, ASH2L, MYOF, USH2A, PIGC, PTPRK, MLST8, SPOPL, HPF1, PSG4, SLC31A2, TSPAN9, CRYBB2, MARK1, RWDD3, ELL,
KMT5C, STXBP3, RIT1, BBX, CCDC22, SH3BGRL3, PSG6, FOXQ1, IL1RAP, YIPF1, AKTIP, SLC25A38, EHMT1, EXOC3L2, ADAM8, CDPF1, CACNA1H, CCDC83, MAPK8, ANKRD52, NID1, MTSS1, SMIM13, SHISA3, RASGRP1,
STRN, C4BPA, CTDSPL2, N4BP2L2, IMP4, NUDT17, STARD7, APOO, RPS6KA4, GNPTAB, TK1, CEMIP2, ARHGAP21, NTRK3, CCDC59, PDZD2, MCFD2, QRICH2, NTRK1, DDX41, STRN4, POM121L2, ORAI1, TNFSF15, DPEP1,
CLN6, PPFIBP2, PIGO, ANKS3, MED4, ZNF385A, SEMA6D, PIP4P1, ALOXE3, PM20D1, LLGL2, RTN2, UTP18, KCTD8, SLC4A9, C1QL2, CROT, AQP7, DNAH7, PRR7, CD14, CFL1, NETO1, ECE2, BEST1,
RAB26, GARIN1B, CGB1, MAP3K21, PRR5, FAIM, RSL24D1, FAXC, STK24, SP5, YPEL2, DOCK6, LRRC26, PTGR1, TBX20, TMEM129, PCDHA13, CNIH3, SELENOM, CACNB1, ATOSA, PSG1, TMEM9B, CYP20A1, IFT88,
DDX59, RFC4, CAPN5, GPR135, TSPOAP1, DNM2, BIRC6, ENO2, RASEF, KCNK1, NRAS, PRSS38, ANKRD34C, CPSF6, LINGO1, MRFAP1L1, RBP1, CPNE9, PSG8, LZIC, MTUS1, BYSL, TRAM1, ABTB3, TANK,
NDUFA6, SKA3, RIC8B, ITPK1, SATB2, DNAAF2, WNK2, NHSL1, PDHA1, TAC1, TERF2IP, SPIN1, RAD51AP2, RHOC, POFUT4, SLC25A23, CEP170B, APH1A, DNAJC22, SPP1, CMTM4, SDC3, MAU2, TBC1D2, ZFX,
UROC1, CDC37, BROX, MRPL38, XYLB, SASH1, SRRM4, NSDHL, MATCAP1, FGF1, GTF2IRD1, DUSP23, CEACAM6, RASSF3, RFX2, PKIB, SLC2A4, CIC, UBL5, STAC, TMCC3, C2CD5, STARD3NL, PPP1R12A, GLUD2,
FERMT3, BCL7A, HPS3, RARG, FBRS, GALR1, CGB2, NPC1, SUGP1, SLC9A7, RNF139, CDK14, DUSP7, USHBP1, CRIP1, SLCO3A1, GINS2, ANKMY2, CDC6, ABCF1, BOLA3, RPS9, NTNG2, FAM241B, STK10,
FBXO33, BRD10, PEX26, ADRA2C, PSMC3IP, FLNB, RP9, TMEM161A, CCNO, ATP8B3, YBX2, COX18, MAG, IGFBP3, KLHL30, P4HA1, ROPN1B, TIPARP, CYP2U1, GLT1D1, EPC1, CBLN2, BANP, RAB8A, TCHP,
CCDC78, POP5, ARHGEF7, DND1, CCDC42, EDIL3, DPEP3, BMP1, ZBTB39, CNNM3, REEP3, PLXNC1, EML3, YTHDC2, PPP2CB, AMDHD1, TRIM65, GRM7, STING1, KDM6A, HDAC10, EFNB2, SLC47A1, FAM124A, SLC35E2B,
GCG, EEF1A1P5, CENPS, INSIG2, LIMK2, IFT74, RPS17, LOXL4, KCNC1, MYOZ1, NRIP3, CAPN1, GSAP, HS3ST2, ARF6, ATP5MGL, OBSL1, NOG, FABP5, TRNT1, FSIP2, TOR2A, TEF, FZD5, DNTTIP2,
RAB3IP, ZMYND10, TACC1, DUS3L, SUSD1, ERLIN2, PSG3, DHPS, RAB4A, ST3GAL6, CANT1, TYRO3, ANKRD13D, GPR158, CEACAM7, RPLP0P6, CUX2, DMXL2, KHDRBS2, CISH, KCNIP2, DNAJC5, RNPEP, ZNF335, KLF2,
PFKFB4, SLC5A5, MLLT11, RMND5B, CPSF1, SLC22A5, CEACAM5, BEND7, NSMAF, SYS1, BLVRA, FBXL19, TMEM270, CCDC63, TTC38, ZNF746, RAF1, THY1, PLEKHG5, COQ10B, PDE2A, PLK2, KLHL7, UGT1A1, MMS22L,
ANTXR1, GATD1, EPHA1, POLR2J3, MXD4, NNT, LPGAT1, CYB561D1, RAB14, HNRNPUL2, TAF4, ENTREP2, ZMYM4, ARSI, KIAA0319, ARMC7, STOX1, KCNAB3, BICC1, NANOGP8, LAT2, ATP2C1, ALG5, CTSF, FREM2,
NYX, LRRC49, PPARD, ARID1B, LRRC59, CUX1, GRIN2C, RSPO3, POU5F1, UVSSA, CDK9, NOX1, DHX30, MC1R, SH3GL1, POU2F1, DELE1, POLR3A, RPS6KC1, ACACB, ALG3, KDM7A, AK3, PFKFB3, ENAH,
SAMD4A, CATSPERQ, NFE2L2, WNT7B, CCDC97, VAV3, VMA22, FBXO30, TMEM106C, BUB1B-PAK6, ARL8B, KAT2A, KCNV2, ACAA2, SLCO5A1, GET1, RPL36A, CATSPER4, GRIA4, NDUFB4, RNF43, RPIA, KCTD5, CDC42SE2, PSMD6,
ZPBP, IDH1, PHACTR3, MST1L, IDE, EPHA5, PLEKHG4, GABRA5, SOCS1, SLC22A23, ATXN2L, ATXN1L, SFMBT1, SLC35B2, ESPL1, RUBCNL, XXYLT1, RPL13, DYNC1LI2, ZNF182, GPC1, SH3BP5, NUS1, INHA, BZW1,
TM7SF2, HES6, ADRA2B, MYH11, REPS1, SNX15, PSAPL1, PRDM1, RFX5, OSGIN1, TRAPPC3, UBTF, FAM20A, KCNK12, IGFBP2, TLE5, JAZF1, CD164, KCNJ11, NEK8, PCTP, MYRF, ITGA8, KCNJ9, MSL3,
TRIM34, GADD45G, HSPA2, GLUD1, LHB, RPL29, MRPL17, SYT17, CA6, MOCOS, NSFL1C, TLCD1, DBX2, BCO1, CREG2, SCMH1, SLC9A5, PLPBP, GATA4, MMP15, AQR, STEAP1B, ANKRD13B, IRAK1, SLC39A14,
FBXO4, CDC42BPG, UIMC1, NHERF1, ATG16L2, SMARCD3, IKBIP, SERPINB6, STK40, TMTC2, CCDC142, PARP14, PEX7, HIGD1C, MYO5B, GDI2, LPCAT1, DNMT3B, PSG9, SPON1, THNSL2, CRB3, FRG1, CLTB, HIC1,
ACOT2, TRANK1, CA2, NBEAL1, FXR2, RIPPLY2, NARF, KIF21A, BDH2, CLDN10, LYRM4, SENP7, CCDC126, GDF5, EGLN1, KNOP1, AARS2, TFEB, SLC75A1, FHOD1, GMIP, SETX, DYRK3, RBBP8, HSCB,
COQ8A, MARK4, RSRC2, LARP1, SNX14, TMPO, TKTL2, UTP3, ZSWIM7, SLC47A2, CPEB2, CCDC177, DEFB123, PAM16, KIFC2, SARS1, TMEM210, VIPAS39, LACTBL1, NECTIN2, HAUS8, SEMA4C, EMC6, ZNF687, KANSL1,
MADCAM1, PDZD9, MELTF, AQP7P3, MED21, SACK1B, ATF3, G3BP1, SP1, UFSP1, ADRA1A, EZR, EVL, DNAJC13, SEMA3G, FKBP2, ABCG4, CTR9, HOXC12, KHSRP, EDNRA, AHSA1, DOP1A, PAFAH2, KATNBL1,
RUVBL2, SLC35B1, COMTD1, ANKLE1, RFFL, B3GLCT, FBXO39, ZNF593, POC1B, DSTYK, PFN4, CCSAP, COBLL1, TRPM5, SLC1A2, GCC2, PREPL, FHIP2A, AHCYL2, FGFR4, OAT, PLXNB3, RIOX2, TLL1, HNRNPH1,
CACNA1F, ELN, TINAG, ST8SIA1, ARAP1, MCUR1, SHROOM3, FGFBP3, ABR, RHOBTB1, DMXL1, GBX2, SNRK, JUN, PEX10, SEZ6, GDPD2, CGB3, NOP14, PADI3, PARP4, MST1, TEX26, RSAD1, RNF214,
GPR42, SPOCD1, NEUROG1, HMCN1, FLOT2, ADGB, XIAP, MRPL58, RNF103-CHMP3, ATP5F1D, ARPC2, PCSK4, LPIN3, BNIP1, FAF2, RNF123, SORD, TBX3, NIBAN1, KIF26A, DRD5, UBXN11, NTM, KRT85, FARSA,
BRPF3, P2RX4, SUOX, YKT6, UBQLN1, TMEM87A, PSD2, HTR1B, SLC16A11, PHTF1, LTO1, SHCBP1L, EHBP1L1, SART3, TTC9C, PADI6, ZNF438, NRARP, PDIA4, KCNA3, RAB11A, BABAM1, GOLGA5, SEC62, B3GALT4,
ACOT1, PAPSS1, FOXS1, GANC, PCGF3, WDR87, FGFR3, PTPN9, SPEF2, CEP128, SLC44A4, CHST13, ADAMTS17, CREBZF, NOL3, CAND2, GPBP1, USP27X, AGFG1, C1QBP, GINM1, DCAF10, ALKBH2, SP2, FXYD6P3,
TFAP2B, RPE, CSK, FYB2, CHEK2, FAM228B, CYBC1, RPP14, EPB41L2, GOLGA1, CCDC112, BOP1, SLC26A6, EIF2S3, LXN, PCBP2, UQCRC1, TAX1BP3, MPDU1, NQO2, MEGF10, ESX1, TIMM44, TBC1D14, RPTOR,
RCBTB2, BMPER, SPRY4, ATF1, SAAL1, TRIM37, PSMB9, CGB5, NOC3L, ALKAL2, NXN, CORO2A, PXN, SFTPC, BIRC8, ZSWIM3, NOD1, SCAF11, SBF1, COX20, DNASE2, PLOD1, CDC14B, FAM171A2, TEAD3,
MAD2L2, PYCARD, KCNQ3, STXBP5, RASD1, DTWD1, HDHD5, MARCHF3, FXYD6, CMTM8, CDC42EP2, QKI, KCNT1, ACKR3, LINC02210-CRHR1, FAM219B, FIG4, ERP27, DCTN1, TARBP1, CDC42SE1, MED22, NR1D1, RRP1, HOXC4,
SIX5, P4HB, POLR3E, RIDA, TACC3, NOP10, CYRIA, FAM221B, MARS1, DOCK5, ECSIT, CCDC88C, NAPA, CGB7, RDH16, CDH24, SCG3, SLC7A5, IL17RC, DHRS7B, PLCB1, SLC30A9, TAF5, EFNB1, TMEM125,
LRWD1, APC2, TTC7A, TMEM134, SOWAHB, MDP1, BCAR1, MLXIP, ENOX2, TRIQK, MAST3, IL17RB, NUCKS1, FHIP1A, MUS81, GALR3, DPEP2, HOXA5, LTBP4, MARK3, KDELR1, LYPD1, HDAC11, CPNE1, RPL7A,
PFDN4, CHST7, GRAMD1B, MYO1D, CTSC, S100A2, RCSD1, WWC1, G6PC3, PPP1R14A, CROCC, MNT, VPS4A, MPZL2, SEPTIN4, GMPS, DEGS2, MICAL2, SSH2, LRRFIP2, MAP9, UQCRH, SERTAD4, SLC25A33, FFAR3,
SYNJ2, PDCD6IP, TIMM8B, CEACAM1, IKZF2, TIMMDC1, RNLS, PCP4, SCARA5, NISCH, CAMKMT, ELL3, DKK1, MISP3, HMGN5, CCNB1, IZUMO1, ACACA, HEPACAM2, CAMK4, SLC43A2, NFKB2, EIF2B2, REEP6, SERTAD1,
DENND5A, ARL2BP, CRISP2, BCAM, GINS4, TTC19, FOXA2, GHDC, SGO1, TRIM28, CLIP1, CENPS-CORT, LOXHD1, COX6A1, EXOSC8, PSG7, MDM2, TNK2, HEATR4, PLXNA2, CHMP3, CAV2, PIGT, TMEM51, KLF16,
SLC35E2A, POLR2J2, S100B, CHST9, SNX19, PAK6, BICDL2, KRAS, PDGFRL, SLC4A2, AFMID, YWHAQ, PNPLA2, NAGLU, PRELID3A, RELN, LGI4, POLA1, MBTD1, SHROOM2, BAG6, PKIA, STMN2, ARHGEF38, MED12L,
GALE, MNMIP1, RTL1, CTBP2, ADAMTS5, FAM199X, NUB1, ARRDC2, RPS24, ZPR1, RNGTT, PGLYRP4, KCNK13, KHDRBS3, RSPH6A, FGFRL1, DIPK2A, CS, RAI1, MARVELD3, TRIM21, HFM1, IL11RA, ACBD7, BCL7C,
CCDC90B, ABCA7, NOL12, ATP6V0D2, INSRR, JADE1, SLC2A13, PLPP1, IQCK, DMKN, PCDH1, RAB3A, SELENOV, AP2A2, UNC5C, MAST4, NCDN, PPP1R9B, MYL9, ZNF740, TMEM170A, ADGRB2, MICAL1, POLR2J, NAA60,
DOK4, ANKRD2, FBXO34, CAMK2B, SNX24, AQP7B, TOMM5, LPAR2, SLC71A1, UBE2K, STK39, EXOSC2, ADCY8, GOLPH3L, ZFTRAF1, DLX3, TMEM53, CD47, BCL2L1, TNNC1, GNG3, NANOG, FIBP, NTF4, POU5F1B,
EP300, ENPP4, ZNF638, LRRC8B, ABCD3, KRT80, AP2M1, SLC16A2, FLT1, PIK3R5, RASGRF1, SMCP, MYOZ3, KNTC1, RPEL1, FIS1, EEF1A1, RING1, UPK1A, PPP1R3B, HSD3B7, ANTKMT, SPATA18, DNPH1, FAM120B,
ADGRL2, ADAR, SHLD2, EXT1, RFX7, SEPTIN10, KCNMB3, GYS1, OSBP2, CHD1L, GCNT3, RTN4R, NAMPT, NAB1, SH3BP4, CDK5, PSD3, MRFAP1, SLC30A3, SOCS2, GGT6, KMT5B, SAPCD2, SRSF9, CCSER1,
ABCC5, HNRNPLL, CNOT6L, NRG1, NT5E, LSG1, RETREG2, ATP6V1E1, PCIF1, QPCT, CBS, PHF1, KANK1, CC2D1B, COL4A3, BCKDK, CAV1, COX6A2, NYAP1, ALDH7A1, PLK3, PSMG3, RXFP3, RNPC3, ERP29,
MEX3B, EIF2S3B, MCEE, ADRB3, CNPPD1, NDUFAF3, APBA2, GFPT1, SPOUT1, SLC12A9, BZW2, ZNF397, CCT4, TEX264, STAT6, FABP5P3, UBAC2, CHST15, OTULINL, PLEC, ZNF3, SNAPC2, UBA3, COXFA4L2, RNF7,
FITM2, ZNF341, ACP2, LRP10, SH3GLB1, PRDM13, RNF215, KCNK15, ASTL, RASGEF1C, CTF1, ESYT1, SERPINA6, IRX1, TLCD3B, TAFA4, ECHDC2, MRPL57, COX15, CGB8, CSAD, TRAFD1, NDE1, TSLIG3C, SBNO2,
MPHOSPH10, SLC39A7, CBX8, SERPINB9, APOM, CCBE1, NAA20, MOSMO, PSME1, IMPA2, NR5A1, CRHR1, PPP4R3B, NXNL2, ATG2A, SSNA1, TCAF1, GRID2IP, PACSIN3, CPT1C, RAB12, FBXO7, NEFL, LSM12

Study: PMC7498599
